# regulation of oocyte maturation (GO:1900193)

Organism: Caenorhabditis elegans
Source: WormEnrichr library GO Biological Process GeneRIF Predicted zscore
Set type: genes predicted for the term from their co-expression with genes already linked to it

Genes (200):
abi-1, acs-13, aka-1, ani-2, ari-1.4, athp-1, B0432.8, C06A1.4, C08F8.3, C27C12.3, C27D9.1, C50B6.3, C50E3.5, C50F2.2, cbd-1, cdc-25.1, cdc-48.1, cec-10, ced-3, cey-2, cey-3, cgh-1, chl-1, chs-1, clk-2,
cpb-3, cpg-1, cpg-4, cye-1, D1044.6, daf-18, deps-1, dgtr-1, dna-2, duo-1, egg-1, egg-2, egg-3, egg-6, ent-5, F02E8.4, F19B10.5, F23D12.2, F26G1.1, F31F6.1, F31F6.2, F31F6.3, F33H2.2, F45F2.10, F46B6.5,
F54E12.2, F56C9.6, gex-5, gfat-2, gla-3, gld-1, gld-3, gld-4, gldi-5, glh-2, gln-5, glp-1, gls-1, gon-14, gpd-1, gyg-2, H04D03.2, hcp-1, hop-1, hpo-40, hrde-1, hsr-9, hxk-1, icp-1, ifet-1,
ima-2, ints-2, inx-22, K09E3.7, K12D12.5, kin-4, klp-19, let-99, lex-1, lotr-1, marc-3, mbtr-1, mcm-2, meg-1, meg-2, meg-4, memi-1, memi-2, memi-3, mes-1, mex-1, mex-5, mex-6, mina-1, mip-1,
mip-2, mre-11, mrp-4, mrp-7, msh-6, mut-7, nasp-2, nefr-1, nemp-1, nmy-2, nos-1, npp-10, npp-14, npp-9, ntl-2.2, oma-2, oops-1, orc-1, par-3, perm-1, pgap-1, picc-1, pid-5, plk-1, pold-1,
pole-1, pqn-59, ptr-2, puf-10, puf-11, puf-3, puf-5, puf-6, puf-7, puf-8, pup-2, R04D3.3, R06C7.2, R07B7.2, R09A8.2, R119.1, rad-54.L, rcor-1, rev-3, rga-3, rme-2, rmh-1, rnp-8, rpn-2, rsa-2,
samp-1, scc-1, sep-1, smc-6, snpc-1.2, spd-2, spn-4, sqv-5, such-1, sumv-1, sun-1, syp-5, szy-4, T05F1.2, T07C4.3, T11G6.5, T12C9.7, T13F2.6, T21B10.3, T22D1.5, T24D1.3, tbc-2, tbcd-1, tcab-1, tdc-1,
trcs-2, uba-1, ufd-3, usip-1, W03C9.2, W05F2.6, W06B4.1, wago-1, wago-4, wdr-5.3, wee-1.3, xnd-1, xpf-1, Y18D10A.11, Y43E12A.3, Y56A3A.16, Y57A10A.31, Y65A5A.2, zif-1, zipt-7.1, ZK616.5, ztf-20, zwl-1, zyg-11, zyg-9
